FRS-mediated FGFR4 signaling
Homo sapiens, miEAA, miRPathDB Reactome mature

microRNAs (15):
- hsa-miR-433-3p
- hsa-miR-548b-3p
- hsa-miR-206
- hsa-miR-622
- hsa-miR-140-5p
- hsa-miR-27a-3p
- hsa-miR-181a-5p
- hsa-miR-376c-3p
- hsa-miR-152-3p
- hsa-miR-7109-3p
- hsa-miR-429
- hsa-miR-200b-3p
- hsa-miR-483-3p
- hsa-miR-543
- hsa-miR-4632-3p
